Organism: Mus musculus (genes given as human orthologs)
Source: Harmonizome dataset MPO Gene-Phenotype Associations
Set type: phenotype
Association: gene-phenotype associations from phenotyping studies of knockout mice
Measurement: association by various assays depending on phenotype

Genes (53):
- HBEGF (heparin binding EGF like growth factor)
- FUZ (fuzzy planar cell polarity protein)
- DCTN5 (dynactin subunit 5)
- HOXA3 (homeobox A3)
- EFNB2 (ephrin B2)
- HEY2 (hes related family bHLH transcription factor with YRPW motif 2)
- SSR1 (signal sequence receptor subunit 1)
- TLL1 (tolloid like 1)
- MYH10 (myosin heavy chain 10)
- IDUA (alpha-L-iduronidase)
- ZFPM2 (zinc finger protein, FOG family member 2)
- PRDM1 (PR/SET domain 1)
- NKX2-5 (NK2 homeobox 5)
- SMAD6 (SMAD family member 6)
- WRN (WRN RecQ like helicase)
- BMPR2 (bone morphogenetic protein receptor type 2)
- PLCE1 (phospholipase C epsilon 1)
- FGFRL1 (fibroblast growth factor receptor like 1)
- MGP (matrix Gla protein)
- ELN (elastin)
- GJA1 (gap junction protein alpha 1)
- CPLANE1 (ciliogenesis and planar polarity effector complex subunit 1)
- SOS1 (SOS Ras/Rac guanine nucleotide exchange factor 1)
- SPP1 (secreted phosphoprotein 1)
- ADAM19 (ADAM metallopeptidase domain 19)
- GATA5 (GATA binding protein 5)
- FOXC1 (forkhead box C1)
- HECTD1 (HECT domain E3 ubiquitin protein ligase 1)
- HRAS (HRas proto-oncogene, GTPase)
- GATA4 (GATA binding protein 4)
- NOS3 (nitric oxide synthase 3)
- PHC1 (polyhomeotic homolog 1)
- MUS81 (MUS81 structure-specific endonuclease subunit)
- SOX4 (SRY-box transcription factor 4)
- HOXA1 (homeobox A1)
- CXCR4 (C-X-C motif chemokine receptor 4)
- ACKR3 (atypical chemokine receptor 3)
- CC2D2A (coiled-coil and C2 domain containing 2A)
- KLF3 (KLF transcription factor 3)
- NTRK3 (neurotrophic receptor tyrosine kinase 3)
- EGFR (epidermal growth factor receptor)
- TGFB2 (transforming growth factor beta 2)
- ADAM17 (ADAM metallopeptidase domain 17)
- KL (klotho)
- TBX1 (T-box transcription factor 1)
- INVS (inversin)
- NFATC1 (nuclear factor of activated T cells 1)
- TFAP2A (transcription factor AP-2 alpha)
- TAB1 (TGF-beta activated kinase 1 (MAP3K7) binding protein 1)
- WDPCP (WD repeat containing planar cell polarity effector)
- HSPG2 (heparan sulfate proteoglycan 2)
- EFNA1 (ephrin A1)
- NTF3 (neurotrophin 3)

Gene list: abnormal semilunar valve morphology
any structural anomaly of the valves that gate the flow of blood from the ventricles into the aorta and pulmonary trunk (Mammalian Phenotype Ontology, MP_0002746)
Link: http://www.informatics.jax.org/searches/Phat.cgi?id=MP:0002746
